GOMF_PROTEIN_HORMONE_RECEPTOR_ACTIVITY
Mus musculus, MSigDB 2026.2.Mm, GO molecular function

protein-hormone receptor activity

Exact source: GO:0016500

Members (26):
Adipor1, Adipor2, Amhr2, Cmklr1, Cmklr2, Extl3, Fshr, Gnrhr, Gpr173, Igf1r, Insr, Insrr, Lepr, Lgr4, Lgr5, Lgr6, Lhcgr, Mchr1, Mup1, Mup11, Mup2, Mup3, Mup4, Mup5, Rxfp2,
Tshr
